phosphatidylglycerol biosynthetic process
Homo sapiens, Harmonizome dataset GO Biological Process Annotations 2015

The chemical reactions and pathways resulting in the formation of phosphatidylglycerols, any of a class of phospholipids in which the phosphatidyl group is esterified to the hydroxyl group of glycerol. (Gene Ontology, GO_0006655)

Link: http://amigo.geneontology.org/amigo/term/GO:0006655
Set type: biological process

Genes (13):
CDS2, CRLS1, PGS1, PLA2G6, PLD1, PLD2, PLD3, PLD4, PLD6, PTPMT1, SLC27A1, TAFAZZIN, TAMM41
